GO term: RNA lariat debranching enzyme activator activity
Species: Rattus norvegicus
Database: Gene Ontology annotations
Description: Binds to and increases the activity of an RNA lariat debranching enzyme.
Identifier: GO:0061632
Parent terms: is a ribonuclease activator activity
Aspect: molecular function
Evidence codes: IBA biological aspect of ancestor

Genes annotated directly (1):
- Cwf19l1 (CWF19 like cell cycle control factor 1): enables, IBA
